# PD181904

Organism: Homo sapiens
Source: Probes & Drugs

Targets (5):
- CYP17A1 (cytochrome P450 family 17 subfamily A member 1): biochemical pActivity 6.39
- CYP11B2 (cytochrome P450 family 11 subfamily B member 2): biochemical pActivity 6.39
- CYP11B1 (cytochrome P450 family 11 subfamily B member 1): biochemical pActivity 6.28
- CYP19A1 (cytochrome P450 family 19 subfamily A member 1): biochemical pActivity 4.61
- CYP3A4 (cytochrome P450 family 3 subfamily A member 4): biochemical pActivity 5.61
